GO term: parathyroid gland development
Species: Canis lupus familiaris
Database: Gene Ontology annotations
Description: The process whose specific outcome is the progression of the parathyroid gland over time, from its formation to the mature structure. The parathyroid gland is an organ specialised for secretion of parathyroid hormone.
Identifier: GO:0060017
Parent terms: is a gland development; part of endocrine system development
Aspect: biological process
Evidence codes: IEA electronic annotation; ISS sequence or structural similarity

Genes annotated directly (2):
- FOXI3 (forkhead box I3): involved in, ISS
- GCM2 (glial cells missing transcription factor 2): involved in, IEA
